microRNA set: GO0050253 retinyl palmitate esterase activity
Species: Homo sapiens
Database: miEAA, miRWalk GO mature

microRNAs (10):
- hsa-miR-155-5p
- hsa-miR-148b-3p
- hsa-miR-18a-3p
- hsa-miR-92a-3p
- hsa-miR-197-3p
- hsa-miR-335-5p
- hsa-miR-1-3p
- hsa-miR-26b-5p
- hsa-miR-124-3p
- hsa-miR-106b-5p
